Organism: Homo sapiens
Source: ChEA3 tissue library, muscle
Content: genes co-expressed with the factor in samples of this tissue

Co-expressed genes (300):
FOXF2, MRGPRF, PLEKHO2, QSOX1, TCF21, NKX6-1, RECK, CAMK2N1, BDKRB2, PRSS12, NUMBL, FGFR1, TIMP2, ADM, PGM5P4, TWSG1, TWIST2, C1S, MMP2, F2RL2, SOCS1, LRRN4CL, ADAM33, SPON2, GPNMB,
LTBP4, IGFBP4, TMEM35A, CLDN23, PODN, CTSK, PLPP3, OSR2, C1R, RP5-1024G6.9, LAYN, SGSH, ADAMTS8, GRK5, TBC1D2B, ELANE, MXRA8, NFATC4, GDF10, LRP10, SSH3, GREM1, ZFP36L2, CACNB3, G6PD,
CD81, MFAP4, ANKRD53, NBL1, PCDHGA12, PRRT1, MAN2B1, FAM86GP, NPM2, HPS1, MAPK3, PCOLCE, CLIP3, FOXF1, RP11-579D7.8, C14orf132, ABCC1, SCPEP1, NTN1, PPM1M, MDGA1, BASP1, CDIPT, EVA1B, ATP6V0CP3,
NFE2L2, RARG, PIANP, FOXQ1, LTBR, NCAM2, SERPING1, GRN, CTSA, RARRES1, AC234582.1, LLNLR-271C9.1, EPAS1, TNFRSF1A, TPP1, ATP8B2, PERP, MGAT4B, CLIC6, RAB3IL1, SMIM43, RP11-18O15.1, MYO1D, C1RL, EHBP1,
MOXD1, GJD3, ADGRD1, STAT6, BMP4, SNX33, CBLN3, PEPD, RPS6KA2, EMILIN1, RSPO1, FBLN5, USP44, VAT1, S1PR2, MAPK10, CYBRD1, MAPK7, SMPD1, MAN2B2, NAALADL1, CES1, ST6GALNAC6, FAM107B, MTX1LP,
HR, CDC42EP4, CYB5R3, SLC67A1-AS, CAPN5, PIK3R2, PIP5K1C, EPHB6, OSBPL5, PCSK2, PRELP, HS1BP3, FBLN1, GLMP, GJC2, ITIH5, DIPK1A, CALHM2, SLC2A10, LXN, RP11-100G15.7, EFEMP2, LPAR1, EHD2, FTH1,
PTDSS1, CYGB, ERMAP, LGALS3, CD248, SOD3, NPR2, CNP, DCN, TRADD, MUC1, GNL1, CXCL12, SHROOM1, TMEM119, SCAMP4, MAP3K12, RP4-640E24.1, TRIOBP, UNC119B, CPA6, VSIR, NADK, FAM180A, ABC13-48559800H2.1,
RAB13, ARHGAP20, GSTM5, CABLES1, IRX2-DT, STXBP1, EML3, SMPDL3A, MROH6, MXD4, ECM1, LRRC18, PIK3IP1, ZDHHC1, MGAT1, IL15RA, CTSO, DRAM1, CHN1, CRTAP, SHKBP1, KANK2, TEX29, DEPP1, SLC45A1,
NIPAL3, JDP2, IKBKG, HHEX, LITAF, ACKR4, B3GNT9, TMEM158, TSPAN5, CREBL2, ADH5, RIPOR3, GPR176, CORO1B, NLGN2, IDUA, MTX1, ETHE1, TSPAN4, TBX2, TRIP6, MICALL2, TFE3, C6orf89, EPS8L2,
HEBP1, GPR137B, CCBE1, CLCA2, SSTR1, SHISA5, HEXB, HGSNAT, CDC25B, PCDHGC3, ANGPTL2, PRRX2, TRAF7, MMP17, NAGLU, GBA1, SLC35B2, STEAP1, CYP2U1, RHBDF1, ABR, TRPV4, LAMP1, ACOT12, KCND1,
RP11-848P1.7, GRINA, ATP5PBP5, TPST1, GUCY1B1, CYBC1, RDH10, KDSR, SHC3, TMEM198B, IL1R1, DAP, C10orf105, LDOC1, LY6E, RIN3, SLC39A13, RND3, ARSA, FCGRT, XG, FNDC11, DENND2A, VAMP4, RAB29,
IGSF10, VASN, METRNL, MOSPD3, GTF2IP4, GPR108, ROM1, CPE, RASL11A, FTL, SDF4, CHI3L2, GPSM1, OLFML1, LOXL1, ROR2, TAGLN2, SLC2A12, TMED10P2, NHLRC4, FMOD, CNOT12, MMP24OS, RP11-157J24.1, APPL2

Transcription factor: NR2F1 (nuclear receptor subfamily 2 group F member 1)
